Red blood cell (erythrocyte), Pancreatic islet
Mus musculus, CellMarker 2.0

Cell Ontology: CL:0000232
Papers: Purification of pancreatic endocrine subsets reveals increased iron metabolism in beta cells. Molecular metabolism 2020 (PMID 32763423)
Tissue: Pancreatic islet
Condition: normal

Marker genes (1):
- Ly76 (lymphocyte antigen 76): experiment (PMID 32763423)
